Organism: Homo sapiens
Source: Harmonizome dataset Reactome Pathways 2024
Set type: pathway
Association: protein-pathway associations from curated pathways
Measurement: association by literature curation

Genes (9):
ING2, PIN1, PIP4K2B, MAP2K6, PIP4P1, TP53, EP300, PIP4K2C, PIP4K2A

Gene set: PI5P Regulates TP53 Acetylation
Link: https://reactome.org/PathwayBrowser/#/R-HSA-6811555
